small tectum
Mus musculus, Mouse Genome Informatics, Mammalian Phenotype annotations of single-gene genotypes

reduced size of the rostral part of the midbrain roof

Identifier: MP:0006105
Synonyms: decreased tectum size; reduced tectum size; thin tectum
Parent terms: is a abnormal tectum morphology

Genes whose perturbation gives this phenotype (2):
- Dyrk1a (dual-specificity tyrosine phosphorylation regulated kinase 1a): Dyrk1a<tm1Mla>/Dyrk1a<+> PMID:12192061
- Lmx1b (LIM homeobox transcription factor 1 beta): Lmx1b<tm1Rjo>/Lmx1b<tm1Rjo> PMID:17166916
